Organism: Homo sapiens
Source: TFLink, small- and large-scale evidence

Targets (107):
- EPHX2 (epoxide hydrolase 2)
- MTF2 (metal response element binding transcription factor 2)
- C22orf46P (chromosome 22 open reading frame 46, pseudogene)
- SLC39A11 (solute carrier family 39 member 11)
- SMG8 (SMG8 nonsense mediated mRNA decay factor)
- EDEM2 (ER degradation enhancing alpha-mannosidase like protein 2)
- YARS1 (tyrosyl-tRNA synthetase 1)
- ATP6AP2 (ATPase H+ transporting accessory protein 2)
- PIGBOS1 (PIGB opposite strand 1)
- HMBOX1 (homeobox containing 1)
- APBA3 (amyloid beta precursor protein binding family A member 3)
- SLC24A1 (solute carrier family 24 member 1)
- FEM1C (fem-1 homolog C)
- RERE (arginine-glutamic acid dipeptide repeats)
- LYPD4 (LY6/PLAUR domain containing 4)
- KCNK1 (potassium two pore domain channel subfamily K member 1)
- ODAD4 (outer dynein arm docking complex subunit 4)
- SAMD4B (sterile alpha motif domain containing 4B)
- C2orf76 (chromosome 2 open reading frame 76)
- PCLAF (PCNA clamp associated factor)
- INO80C (INO80 complex subunit C)
- ARNT (aryl hydrocarbon receptor nuclear translocator)
- BRCA1 (BRCA1 DNA repair associated)
- SLC25A32 (solute carrier family 25 member 32)
- CMC2 (C-X9-C motif containing 2)
- NUMA1 (nuclear mitotic apparatus protein 1)
- NDUFB7 (NADH:ubiquinone oxidoreductase subunit B7)
- SNU13 (small nuclear ribonucleoprotein 13)
- MED23 (mediator complex subunit 23)
- LYSMD1 (LysM domain containing 1)
- DMAP1 (DNA methyltransferase 1 associated protein 1)
- COX7A2 (cytochrome c oxidase subunit 7A2)
- BAG1 (BAG cochaperone 1)
- ZNF780B (zinc finger protein 780B)
- NDUFV3 (NADH:ubiquinone oxidoreductase subunit V3)
- LRTOMT (leucine rich transmembrane and O-methyltransferase domain containing)
- FBXO27 (F-box protein 27)
- CFAP52 (cilia and flagella associated protein 52)
- S100A13 (S100 calcium binding protein A13)
- S100PBP (S100P binding protein)
- CABIN1 (calcineurin binding protein 1)
- TARS2 (threonyl-tRNA synthetase 2, mitochondrial)
- FAM91A1 (family with sequence similarity 91 member A1)
- DBI (diazepam binding inhibitor, acyl-CoA binding protein)
- WDR36 (WD repeat domain 36)
- STAT3 (signal transducer and activator of transcription 3)
- RUVBL1 (RuvB like AAA ATPase 1)
- TEFM (transcription elongation factor, mitochondrial)
- GNAL (G protein subunit alpha L)
- NDUFAF1 (NADH:ubiquinone oxidoreductase complex assembly factor 1)
- RABGAP1L (RAB GTPase activating protein 1 like)
- TRAK1 (trafficking kinesin protein 1)
- SCNM1 (sodium channel modifier 1)
- COMMD4 (COMM domain containing 4)
- ZNF823 (zinc finger protein 823)
- DMRTC2 (DMRT like family C2)
- ZBTB40 (zinc finger and BTB domain containing 40)
- NME2 (NME/NM23 nucleoside diphosphate kinase 2)
- MAP2K5 (mitogen-activated protein kinase kinase 5)
- TMEM179B (transmembrane protein 179B)
- ZNF461 (zinc finger protein 461)
- TTC14 (tetratricopeptide repeat domain 14)
- INTS9 (integrator complex subunit 9)
- CDIN1 (CDAN1 interacting nuclease 1)
- XPC (XPC complex subunit, DNA damage recognition and repair factor)
- ENPP3 (ectonucleotide pyrophosphatase/phosphodiesterase 3)
- PEAR1 (platelet endothelial aggregation receptor 1)
- THAP2 (THAP domain containing 2)
- BMS1 (BMS1 ribosome biogenesis factor)
- GTPBP3 (GTP binding protein 3, mitochondrial)
- ZBTB45 (zinc finger and BTB domain containing 45)
- PIGB (phosphatidylinositol glycan anchor biosynthesis class B)
- INTS14 (integrator complex subunit 14)
- STX8 (syntaxin 8)
- ADRA1A (adrenoceptor alpha 1A)
- NME1 (NME/NM23 nucleoside diphosphate kinase 1)
- TRIP4 (thyroid hormone receptor interactor 4)
- ZNF324B (zinc finger protein 324B)
- RPL27 (ribosomal protein L27)
- ADAP2 (ArfGAP with dual PH domains 2)
- DUSP6 (dual specificity phosphatase 6)
- AURKAIP1 (aurora kinase A interacting protein 1)
- PCYT1A (phosphate cytidylyltransferase 1A, choline)
- TMEM242 (transmembrane protein 242)
- SEMA6A (semaphorin 6A)
- GRB2 (growth factor receptor bound protein 2)
- RAB27A (RAB27A, member RAS oncogene family)
- ANO8 (anoctamin 8)
- ZFC3H1 (zinc finger C3H1-type containing)
- GBA1 (glucosylceramidase beta 1)
- ZNF689 (zinc finger protein 689)
- MIA3 (MIA SH3 domain ER export factor 3)
- ISLR2 (immunoglobulin superfamily containing leucine rich repeat 2)
- RPL37 (ribosomal protein L37)
- H2AC6 (H2A clustered histone 6)
- EHMT1 (euchromatic histone lysine methyltransferase 1)
- ZNF566 (zinc finger protein 566)
- NCOR2 (nuclear receptor corepressor 2)
- ZNF226 (zinc finger protein 226)
- MRPL54 (mitochondrial ribosomal protein L54)
- PAXBP1 (PAX3 and PAX7 binding protein 1)
- DCAF4 (DDB1 and CUL4 associated factor 4)
- IFTAP (intraflagellar transport associated protein)
- MTR (5-methyltetrahydrofolate-homocysteine methyltransferase)
- CHMP5 (charged multivesicular body protein 5)
- DCAF13 (DDB1 and CUL4 associated factor 13)
- BAZ2A (bromodomain adjacent to zinc finger domain 2A)

Transcription factor: ZNF669 (zinc finger protein 669)
